HUG1N-stomach
Homo sapiens, Enrichr library Achilles fitness

Set type: genes whose shRNA knockdown changes the fitness of a cancer cell line more than in other lines
Resource: http://www.broadinstitute.org/achilles

Fitness increased (152):
PGM5, SNRPC, TCOF1, RAB31, ANXA8, IDH3G, LIMK2, GNA11, AKR1C3, NUDT11, PRKDC, PCDHA6, PGP, PDE6G, CD81, STAT6, KDM3A, HCAR1, ATF4, LIPE, SPTAN1, TACC3, SLC10A4, RAD17, SMU1,
EEF1A1, GRIA4, AXL, BAZ1A, EIF2AK1, DHX37, HLA-G, MGAT1, ZNF569, LRP4, CLDN18, HNRNPH3, IRF8, DLK2, TBC1D9B, HLA-H, RABEP1, GZMH, SNRPD1, CYB5R3, ACTRT3, CD79A, NUP205, CRACR2A, PTGES3,
ISCU, ARNT, RAPGEF1, PCDHA4, CHD6, ANXA8L1, BMP7, FGF21, YME1L1, KISS1R, ABCB1, SLC25A12, VAMP7, SRY, PDIK1L, NUDT10, PTER, POU5F1, DHX8, TNP1, LOC93432, KIR3DL2, RAC1, ABCB5, BMP2K,
MDM4, SLC16A5, HLA-J, PCDH15, CDH3, NEB, DLG4, MOB3A, THRB, GLS2, TAS2R45, F3, SYCP2L, PRICKLE4, GRB10, PRB4, ZNF835, RNASE4, ZFP36L2, RNF212, MRM3, ZCCHC3, PLCZ1, PLXNB2, SEM1,
YWHAE, BAAT, KLK12, NELL2, UBR5, MED16, DPF2, STX6, EBAG9, RNF7, COL4A2, OGFOD1, HLA-A, MBOAT7, HRG, PFN4, MLEC, CBLB, AGPAT3, LYRM2, NKIRAS2, ZNF485, POU5F1B, SCN1B, EDA,
IFNA14, NF1, CAMK1D, WNT9B, SLC4A2, NFKBIA, AFF4, KRT19, NONO, SIN3A, TBX21, DCP1A, RAB35, MED20, NLRP12, ECH1, APOO, KRT7, DDX21, CSNK1E, ZNF420, HLA-B, TCEA1, EZH2, ECHS1,
ATP5MC3, PTRH2

Fitness decreased (133):
LPAR4, HTT, TBX3, SMPDL3A, ZNF79, ADSL, IGF2, USP5, ATP6V0E2, RABIF, GATM, BBOX1, ERBIN, EIF2B3, ROCK2, ITGA9, COPE, NSMCE1, BCAP29, NUAK1, NPC2, PDCD1, RAB36, ZNF208, PADI3,
PFAS, VPS11, ABCB7, AHCYL1, GATA6, CAB39, PPP4C, ABO, CDCA8, SMAD4, RAB22A, PHAX, LIMD1, LEFTY2, SHLD2, NAA15, TFG, CLTA, SSTR1, MBD6, SRP19, EIF2S2, AGAP3, MED1, TFRC,
CYB561, MEST, DCN, LARS1, HOXA4, HSD17B11, COX4I1, ART5, DCT, ZKSCAN4, APC, PSMD12, CPN1, SHLD2P1, CIB4, ZNF780B, AZIN1, URI1, PNP, TMED2, PNLIPRP1, DHPS, GALE, GPR75, ANXA4,
HES4, EIF2B4, IGF1R, OR2T4, SKA2, CTNNB1, LILRA4, PEBP4, NDC1, REPIN1, PAFAH1B1, LOC390877, SMARCA4, NSRP1, FBXL2, RGS9, BAG6, HTRA4, C1orf87, RNF168, SHLD2P3, PEX11B, CD7, GGH, CD320,
PIK3CA, OPN1LW, PRPF38B, SOD3, ATP6V1B2, EPHB1, UBC, THOC7, SLC6A8, SPR, FURIN, CD200R1, COBL, NDUFS1, NKX2-5, SGPP2, DCHS1, PAK2, COTL1, DDX46, P3H1, DNAJC16, PTPN11, JUP, S100A10,
DUSP18, MFSD11, RAB10, CTR9, CHRNB2, SCN2A, ZNF334, TEAD2
